# septum primum development

Organism: Rattus norvegicus
Source: Gene Ontology annotations
Aspect: biological process
Evidence codes: ISO sequence orthology

The progression of the septum primum over time, from its formation to the mature structure.

Genes annotated directly (1):
- Gja5 (gap junction protein, alpha 5): acts upstream of or within, ISO

Further genes annotated to more specific terms (5):
Sox4 Gata4 Acvr1 Tgfb2 Nsd2

Identifier: GO:0003284
Parent terms: is a atrial septum development
Child terms with annotated genes: atrial septum primum morphogenesis (5)
